Transcription factor: MESP1 (mesoderm posterior bHLH transcription factor 1)
Species: Homo sapiens
Database: ChEA3 tissue library, endocrine glands
Content: genes co-expressed with the factor in samples of this tissue

Co-expressed genes (299):
RP11-4K3__A.3 RP11-281O15.7 RPL23AP4 YPEL5P2 FO538757.2 RP11-347C12.12 TBC1D21 UNC93B2 CICP11 H2BW2 AC069282.6 NBPF7P RP11-1060J15.5 SLC22A14 CALHM3 ADORA2BP1 GOLGA8EP OR7E105P IL13 RP11-126O22.11 TTC39DP OR4A16 CICP8 SPACA1 RFPL4AP1
CICP22 SRY NPAP1P6 MTND1P20 GAGE12C GAGE12D KRT18P39 SMPD4P2 TRIM43 DNM1P49 SLC6A19 AC006509.4 SSU72L5 RP11-219G17.6 SSU72P6 CTC-360J11.4 HMX2 TPT1P11 RP11-163O19.11 OR11K2P CEACAM18 OR2J4P UCMA CIMAP1D GPR32P1
CICP23 KRT74 MYBPHL BCRP6 TRBV7-9 OR2M5 KCNK13 SSU72L4 PRR30 RP11-89B16.2 AIFM1P1 OR2M7 CCDC87 KARS1P1 AC010522.1 CFAP77 THUMPD1P1 KRT17P1 RP11-716A19.3 RP11-564C4.4 POM121L12 RP11-216N14.5 AK4P5 RP11-345P4.11 PGAM4P2
KISS1R GOLGA2P8 RNF151 HTR4 RP11-536P16.4 TMEM256P1 TTTY25P RP11-433P17.1 AKR1B1P6 KIR3DP1 SLC28A1 USP17L22 KIR2DS4 PRELID3BP10 KRTAP10-7 AC092159.1 RP11-4M23.4 FAM90A17 FECHP1 AP000350.8 RP11-344L13.1 AC011406.2 NUDT19P5 CYP2A7P1 RP11-90H3.1
TSBP1 AC009237.10 PRAMEF6 CTD-3148I10.9 CTC-523E23.10 POTED SP9 RP11-414H17.2 RP11-536P16.8 ANKRD26P3 AC026150.6 CT45A1 CYP2C59P RP11-241F15.5 KRTAP10-3 RP11-356C4.6 VSTM2B PURG ABC14-864958H18.2 TECRP2 RP11-640N20.8 HMGN2P30 IMPDH1P11 SPACA3 PDLIM1P3
RP11-371E8.2 USP17L16P RP11-632K20.6 ANKRD53 RP11-293B20.2 AC007322.3 AC010141.1 PYDC1 WFIKKN1 RP11-56P9.10 LINC02881 RP11-1378G18.1 KRTAP6-3 KRT8P40 CTD-3236F5.1 IGLV3-13 RPS24P16 RP13-1056D16.2 PGLYRP1 CTB-96E2.2 GOLGA8DP RP1-290I10.2 SLC32A1 RBPJP6 FIG4
ZFRP1 ODF4 RPL7P25 ADAM6 KRT16P1 RP11-302F12.2 AKR1C8 S100A7A PLPPR5 SPATA8 ABCD1P2 RP11-382J24.2 GRPEL2P3 CAPN14 CHRNA2 HAPLN4 PDCD6IPP1 SLC22A8 SPATA31E1 RP11-262H14.5 RPS4XP19 PRDM9 BEST4 MRPS31P1 KRT18P50
MAGEB6B RP11-467J12.2 NME5 AC006461.2 UROC1 CH507-152C13.4 HNRNPH1P2 KB-1396H2.2 MARK2P15 OR1X5P KRTAP5-1 MTATP6P30 CUBNP1 TUBB8P3 GAPDHP48 RP11-708L7.9 MTND2P13 DCAF13P2 PSMC1P13 BX072566.1 CFAP100 TERF1P5 RP11-883G10.1 RP11-129B9.2 KIR3DL1
ZNF48 RP11-333A23.2 RP11-528A4.3 FAM90A5 GOLGA6C TMBIM7P SHMT1P1 PIEZO1P2 EOMES RP11-674I16.1 XRCC6P4 DTX1 CICP26 LLNLR-276E7.1 UOX WFDC12 KCNV2 RPS18P9 AL133244.1 MTCO3P30 RP1-232L24.4 TYW3 ELMO2P1 NHLRC4 THAP12P5
SEPTIN7P1 LILRA1 RP11-104C4.2 FOXD4L5 BCRP7 PUDPP2 MARCKSL1P1 RP1-102E24.9 RSAD1 GOT2P2 GDE1 TSN AC010150.1 TRIL PRR23B GLDCP1 CTD-3187F8.12 NDST2 REXO1L12P FZD9 CTC-451A6.5 ABCA4 OR2F1 RP11-745H7.1 RP11-667F9.1
RP11-400K9.2 MAP2K5 KRT18P24 KRT25 KRCC1 PROX2 DNM1P34 EGR4 RABIF REXO1L6P LAIR2 RP11-5N19.3 SEPHS1P1 SUMO1P2 TM9SF4 LANCL2 AC064836.3 RP11-144O23.22 MYD88 TMEM221 GDPD3 DCAF12L1 HSPD1P10 RWDD4 RP11-178H8.3
RFX8 GALR3 AK6 HPSE2 RPL36AP15 PPP2CB KB-226F1.5 CASKIN2 AC079355.1 RPL4P4 RP11-102M11.1 PTMAP3 USP17L9P FOLH1B FAM201B PLEKHA8P1 BMS1P16 SLC66A3 DPP8 RP11-440J4.2 RP11-115A14.1 CHIA CABP1 MAP2K1
